FYPO:0010037
Schizosaccharomyces pombe, PomBase single-locus phenotype annotations

Identifier: FYPO:0010037

Genes whose perturbation gives this phenotype (1):
- cdr2 (serine/threonine protein kinase Cdr2): cdr2-FF (amino_acid_mutation, Not assayed or wild type, microscopy) PMID:24982431
